DUX4L6 (Homo sapiens): relations recorded in curated interaction databases

DUX4L6 interacts with AP2B1 (IntAct) [PMID 35044719].